# cystathionine gamma-lyase activity

Organism: Saccharomyces cerevisiae S288C
Source: Gene Ontology annotations
Aspect: molecular function
Evidence codes: EXP inferred from experiment; IBA biological aspect of ancestor; IDA direct assay; IEA electronic annotation; IMP mutant phenotype; RCA reviewed computational analysis

Catalysis of the reaction: L-cystathionine + H2O = 2-oxobutanoate + L-cysteine + NH4+.

Genes annotated directly (1):
- CYS3 (cystathionine gamma-lyase CYS3): enables, IMP PMID:10509018; IDA PMID:1577698; EXP PMID:8335636; IMP PMID:8366024; 8 more

Identifier: GO:0004123
Parent terms: is a carbon-sulfur lyase activity
